Organism: Homo sapiens
Source: Human Phenotype Ontology gene annotations

Genes with this phenotype in their diseases (1):
- FRAS1 (Fraser extracellular matrix complex subunit 1): Fraser syndrome 1 (OMIM:219000)

Further genes annotated to more specific terms (19):
- FLVCR1 (FLVCR choline and heme transporter 1)
- RBM10 (RNA binding motif protein 10)
- ORC1 (origin recognition complex subunit 1)
- GPC3 (glypican 3)
- NIPBL (NIPBL cohesin loading factor)
- SOX9 (SRY-box transcription factor 9)
- ORC6 (origin recognition complex subunit 6)
- LAMA5 (laminin subunit alpha 5)
- PCGF2 (polycomb group ring finger 2)
- NFIX (nuclear factor I X)
- ARID1B (AT-rich interaction domain 1B)
- LRP2 (LDL receptor related protein 2)
- BUB1B (BUB1 mitotic checkpoint serine/threonine kinase B)
- FIG4 (FIG4 phosphoinositide 5-phosphatase)
- RNU4-2 (RNA, U4 small nuclear 2)
- NOG (noggin)
- VAC14 (VAC14 component of PIKFYVE complex)
- FRA10AC1 (FRA10A associated CGG repeat 1)
- SETBP1 (SET binding protein 1)

Phenotype: Aplasia/Hypoplasia of the sternum
Identifier: HP:0006714
Synonyms: Absent/small sternum; Absent/underdeveloped sternum
Parent terms: is a Abnormal sternum morphology; is a Aplasia/Hypoplasia involving bones of the thorax
Child terms with annotated genes: Short sternum (14); Absent sternal ossification (5)
